PCDHA3
Homo sapiens, miEAA, miRTarBase mature

microRNAs (2):
- hsa-miR-221-3p
- hsa-miR-181a-5p
